# STMN4

Organism: Homo sapiens
Source: miEAA, NPInter mature

microRNAs (20):
hsa-miR-1289, hsa-miR-616-3p, hsa-miR-1266-5p, hsa-miR-1272, hsa-miR-1260b, hsa-miR-33a-3p, hsa-miR-1205, hsa-miR-133b, hsa-miR-4294, hsa-miR-377-3p, hsa-miR-4307, hsa-miR-218-2-3p, hsa-miR-433-3p, hsa-miR-3198, hsa-miR-1224-3p, hsa-miR-133a-3p, hsa-miR-1260a, hsa-miR-21-3p, hsa-miR-363-3p, hsa-miR-4309
